PMC7649776 F4
Homo sapiens, Enrichr library PFOCR Pathways 2023

Study: PMC7649776
Set type: genes read from a pathway figure of a published paper
Resource: https://pfocr.wikipathways.org/

Genes (13):
- BAD (BCL2 associated agonist of cell death)
- BAX (BCL2 associated X, apoptosis regulator)
- BRAF (B-Raf proto-oncogene, serine/threonine kinase)
- CDC42 (cell division cycle 42)
- CRK (CRK proto-oncogene, adaptor protein)
- FRS2 (fibroblast growth factor receptor substrate 2)
- GAB1 (GRB2 associated binding protein 1)
- GRB2 (growth factor receptor bound protein 2)
- IRS1 (insulin receptor substrate 1)
- NGF (nerve growth factor)
- SHE (Src homology 2 domain containing E)
- TRAF6 (TNF receptor associated factor 6)
- TTL (tubulin tyrosine ligase)
